Organism: Rattus norvegicus
Source: Gene Ontology annotations
Aspect: biological process
Evidence codes: ISO sequence orthology

Genes annotated directly (3):
- Klf5 (KLF transcription factor 5): acts upstream of or within, ISO
- Xirp1 (xin actin-binding repeat containing 1): involved in, ISO
- Kpna1 (karyopherin subunit alpha 1): acts upstream of or within, ISO

GO term: satellite cell activation involved in skeletal muscle regeneration
The process that initiates skeletal muscle satellite cell division by causing it to move from quiescence to the G1 stage of the cell cycle. The cell swells and there are a number of other small changes. The cells then start to divide. Following cell division the cells will differentiate. In adult muscle, satellite cells become activated to divide and differentiate in response to muscle damage.
Identifier: GO:0014901
Parent terms: is a skeletal muscle satellite cell activation; part of skeletal muscle tissue regeneration
